ACTN2 (Homo sapiens): relations recorded in curated interaction databases

ACTN2 interacts with ABI1 (BioGRID) [PMID 23414517]; ACTA2 (IntAct) [PMID 9501083]; ACTB (IntAct/DIP) [PMID 20383143]; ACTN1 (IntAct/BioGRID) [PMID 22939629, 25910212]; ACTN3 (BioGRID/HPRD) [PMID 9675099, 10656685]; ACTN4 (BioGRID/HPRD) [PMID 11724819, 22939629]; ADAM12 (BioGRID/HPRD) [PMID 10788519]; ADORA2A (HPRD) [PMID 12837758]; AGRN (BioGRID) [PMID 29872149]; AKAP3 (HPRD) [PMID 12446711]; AKTIP (IntAct/BioGRID) [PMID 23414517]; ANG (BIND/IntAct/HPRD) [PMID 15737636]; ANGPTL7 (IntAct/BioGRID) [PMID 25910212]; ANLN (BioGRID) [PMID 31586073]; APPL1 (IntAct/BioGRID) [PMID 23414517]; ARX (IntAct/BioGRID) [PMID 21653829]; ASH2L (IntAct/BioGRID) [PMID 23414517]; ATP5MC1 (IntAct/BioGRID) [PMID 25910212]; ATXN2 (IntAct/BioGRID/HPRD) [PMID 16713569]; ATXN7 (IntAct/BioGRID) [PMID 21078624]; BAD (IntAct/BioGRID) [PMID 32296183]; BRMS1L (IntAct/BioGRID) [PMID 25416956, 31515488, 32296183]; CACNA1C (IntAct/BioGRID) [PMID 21653829]; CACNA1D (IntAct/DIP) [PMID 19815520]; CALM1 (DIP) [PMID 9009191].
ACTN2 interacts with CALM2 (IntAct/DIP) [PMID 9009191, 16512683]; CALM3 (DIP) [PMID 9009191]; CAMK2A (HPRD) [PMID 16120608]; CAMK2D (HPRD) [PMID 16120608]; CAMK2G (HPRD) [PMID 16120608]; CAPN1 (BIND/BioGRID/HPRD) [PMID 12358155]; CCDC187 (BioGRID) [PMID 32296183]; CD27 (IntAct/BioGRID) [PMID 25910212]; CDC73 (BioGRID) [PMID 18687124]; CFTR (IntAct/BioGRID) [PMID 26618866]; CHMP4B (BioGRID) [PMID 31586073]; CHMP4C (BioGRID) [PMID 31586073]; CIMAP1B (IntAct/BioGRID) [PMID 32296183]; CIT (BioGRID) [PMID 31586073]; CLEC4D (IntAct/BioGRID) [PMID 25910212]; CNNM3 (IntAct/BioGRID) [PMID 32296183]; COIL (IntAct/BioGRID/HPRD) [PMID 16713569]; CRABP2 (IntAct/BioGRID) [PMID 25910212]; CRADD (IntAct/BioGRID) [PMID 25910212]; CSRP3 (IntAct) [PMID 15205937, 24860983]; DISC1 (BIND/IntAct/BioGRID/HPRD) [PMID 12812986, 31413325]; DLG1 (BioGRID/HPRD) [PMID 12860415]; DLG4 (IntAct/BioGRID/HPRD) [PMID 12435606, 21653829]; DUX1 (IntAct/BioGRID) [PMID 26816005]; DUX5 (BioGRID) [PMID 26816005].
ACTN2 interacts with DYNLT2B (IntAct/BioGRID) [PMID 25910212]; DYSF (IntAct/BioGRID) [PMID 23414517]; ECT2 (BioGRID) [PMID 31586073]; EPS8L1 (HPRD) [PMID 14565974]; ERBIN (BioGRID) [PMID 15123239]; EXOC1 (IntAct) [PMID 31413325]; FAM50B (IntAct/BioGRID) [PMID 25910212]; FBXL22 (IntAct/BioGRID) [PMID 22972877]; FXR1 (IntAct/BioGRID) [PMID 21653829]; GATA3 (IntAct/BioGRID) [PMID 25910212]; GOLGA7 (IntAct/BioGRID) [PMID 25910212]; GRIN1 (BIND/BioGRID/HPRD) [PMID 9009191, 9728925, 16510730]; GRIN2B (BioGRID/HPRD) [PMID 9009191, 16120608]; GSTT1 (IntAct/BioGRID) [PMID 25910212]; H2BC21 (IntAct/BioGRID) [PMID 30021884]; H4C1 (IntAct/BioGRID) [PMID 25910212]; H4C11 (IntAct/BioGRID) [PMID 25910212]; H4C12 (IntAct/BioGRID) [PMID 25910212]; H4C13 (IntAct/BioGRID) [PMID 25910212]; H4C14 (IntAct/BioGRID) [PMID 25910212]; H4C15 (IntAct/BioGRID) [PMID 25910212]; H4C16 (IntAct/BioGRID) [PMID 25910212]; H4C2 (IntAct/BioGRID) [PMID 25910212]; H4C3 (IntAct/BioGRID) [PMID 25910212]; H4C4 (IntAct/BioGRID) [PMID 25910212].
ACTN2 interacts with H4C5 (IntAct/BioGRID) [PMID 25910212]; H4C6 (IntAct/BioGRID) [PMID 25910212]; H4C8 (IntAct/BioGRID) [PMID 25910212]; H4C9 (IntAct/BioGRID) [PMID 25910212]; HSPB1 (IntAct/BioGRID) [PMID 25277244]; HSPB8 (IntAct/BioGRID) [PMID 32707033]; HTR1B (IntAct/BioGRID) [PMID 32296183]; HTT (BioGRID) [PMID 30768638]; IGSF8 (BioGRID) [PMID 23463506]; ITGB3BP (BIND/BioGRID) [PMID 15604093]; KAT2B (BIND/BioGRID/HPRD) [PMID 15604093]; KATNAL2 (IntAct/BioGRID) [PMID 25910212]; KCNA4 (IntAct/HPRD) [PMID 11389904]; KCNA5 (IntAct/BioGRID/HPRD) [PMID 10812072, 11389904, 12860415]; KCNN2 (IntAct/DIP/BioGRID) [PMID 19815520]; KIF14 (BioGRID) [PMID 31586073]; KIF20A (BioGRID) [PMID 31586073]; LDB3 (BIND/BioGRID/HPRD) [PMID 10391924, 10427098, 11842093]; LRP12 (IntAct/HPRD) [PMID 12809483]; LRRC7 (HPRD) [PMID 16120608]; MAST2 (IntAct/BioGRID) [PMID 23414517]; MED14 (BIND/BioGRID/HPRD) [PMID 15604093]; MICALL2 (IntAct/BioGRID) [PMID 25416956, 31515488, 32296183]; MOS (IntAct/BioGRID) [PMID 25416956]; MRPL10 (IntAct/BioGRID) [PMID 25910212].
ACTN2 interacts with MYBPC2 (IntAct/BioGRID) [PMID 23414517]; MYH1 (BioGRID) [PMID 26344197]; MYH2 (BioGRID) [PMID 26344197]; MYH3 (BioGRID) [PMID 26344197]; MYH4 (BioGRID) [PMID 26344197]; MYH6 (BioGRID) [PMID 26344197]; MYH7 (BioGRID) [PMID 26344197]; MYH8 (BioGRID) [PMID 26344197]; MYOM2 (IntAct/BioGRID) [PMID 23414517]; MYOT (IntAct/BioGRID) [PMID 26871637]; MYOZ1 (BIND/IntAct/BioGRID/HPRD) [PMID 10984498]; MYOZ2 (IntAct/BioGRID/HPRD) [PMID 11842093, 25416956, 25910212, 31515488]; MYOZ3 (HPRD) [PMID 11842093]; MYPN (BioGRID) [PMID 11309420]; NCAPH2 (IntAct/BioGRID) [PMID 25910212]; NCOA1 (BIND) [PMID 15604093]; NCOA2 (HPRD) [PMID 15072553]; NCOR1 (BIND/HPRD) [PMID 15604093]; NKAPD1 (IntAct/BioGRID) [PMID 32296183]; NME2 (BioGRID) [PMID 35271311]; NOS3 (IntAct/BioGRID) [PMID 21163940]; NR1I2 (BIND/BioGRID/HPRD) [PMID 15604093]; NRAP (IntAct) [PMID 15205937]; NRIP1 (BIND/BioGRID/HPRD) [PMID 15604093]; NTAQ1 (IntAct/BioGRID) [PMID 32296183].
ACTN2 interacts with P3H3 (HPRD) [PMID 11309420]; PALLD (HPRD) [PMID 10931874]; PDLIM1 (IntAct/BioGRID/HPRD) [PMID 10861853, 26186194, 28514442, 33961781]; PDLIM3 (IntAct/BioGRID) [PMID 23414517, 25416956, 25910212, 31515488]; PDLIM7 (IntAct) [PMID 28514442]; PKD2 (HPRD) [PMID 15843396]; PLEKHA4 (BioGRID) [PMID 31091453]; PPP1CB (IntAct/BioGRID) [PMID 25910212]; PPP1R9B (BioGRID) [PMID 20124353]; PRC1 (BioGRID) [PMID 31586073]; PSMA1 (IntAct/BioGRID) [PMID 32296183]; PSMA3 (BioGRID) [PMID 22079093]; PSMB5 (BioGRID) [PMID 26344197]; QARS1 (IntAct/BioGRID) [PMID 25910212]; RACK1 (IntAct/BioGRID) [PMID 25910212]; RAD23B (IntAct) [PMID 23260144]; RAVER1 (HPRD) [PMID 11724819]; RGS9 (BioGRID) [PMID 16510730]; RIGI (BioGRID) [PMID 32513696]; RPL35 (IntAct/BioGRID) [PMID 21988832]; RPP14 (IntAct/BioGRID) [PMID 32296183]; RTP5 (IntAct/BioGRID) [PMID 25416956, 31515488, 32296183]; SAXO1 (IntAct/BioGRID) [PMID 25416956, 25910212, 31515488]; SCRIB (IntAct) [PMID 24550280]; SELE (HPRD) [PMID 8609175].
ACTN2 interacts with SHANK3 (IntAct/BioGRID) [PMID 21653829]; SMARCA2 (IntAct/BioGRID) [PMID 21653829]; SNAI1 (IntAct/BioGRID) [PMID 25416956, 31515488, 32296183]; SNAPIN (IntAct/BioGRID) [PMID 23414517]; SNW1 (BIND/BioGRID/HPRD) [PMID 15604093]; SP100 (IntAct/BioGRID) [PMID 25416956, 25910212, 31515488]; SPA17 (IntAct/BioGRID) [PMID 25910212]; SRP9 (IntAct/BioGRID) [PMID 25910212]; ST7 (BioGRID) [PMID 12809483]; SUMO3 (BioGRID) [PMID 35271311]; SYNPO2 (BioGRID) [PMID 20554076]; SYNPO2L (IntAct/BioGRID) [PMID 32296183]; TNN (BioGRID) [PMID 9817758]; TNNI1 (BioGRID) [PMID 26344197]; TOLLIP (IntAct/BioGRID) [PMID 25910212]; TPM1 (BioGRID) [PMID 26344197]; TPM2 (BioGRID) [PMID 26344197]; TPM3 (BioGRID) [PMID 26344197]; TPM4 (BioGRID) [PMID 26344197]; TSC1 (IntAct/BioGRID) [PMID 21653829]; TSC2 (IntAct/BioGRID) [PMID 21653829]; TTN (IntAct/BioGRID/HPRD) [PMID 7687848, 9501083, 11101506, 11846417, 16902413, 23414517]; TUBA4A (IntAct) [PMID 16169070]; TULP3 (IntAct/BioGRID) [PMID 23414517]; USP2 (IntAct/BioGRID) [PMID 32296183].
ACTN2 interacts with UTRN (HPRD) [PMID 12006649]; VCL (HPRD) [PMID 11724819]; YWHAQ (BioGRID) [PMID 20618440]; YWHAZ (IntAct) [PMID 16959763, 20618440]; ZC2HC1C (IntAct/BioGRID) [PMID 25910212, 32296183]; ZNF446 (IntAct/BioGRID) [PMID 21988832]; ZNRD2 (IntAct/BioGRID) [PMID 25910212]; ZYX (IntAct) [PMID 11423549].